Gene list: cooverexpressed
Species: Homo sapiens
Database: Harmonizome dataset GeneRIF Biological Term Annotations
Set type: biological term
Association: gene-biological term associations from literature-supported statements describing functions of genes
Measurement: association by literature curation

Genes (12):
- EGFR (epidermal growth factor receptor)
- ERBB2 (erb-b2 receptor tyrosine kinase 2)
- DOCK1 (dedicator of cytokinesis 1)
- SALL4 (spalt like transcription factor 4)
- FGF2 (fibroblast growth factor 2)
- MYC (MYC proto-oncogene, bHLH transcription factor)
- SRC (SRC proto-oncogene, non-receptor tyrosine kinase)
- SP1 (Sp1 transcription factor)
- TP73 (tumor protein p73)
- SOX2 (SRY-box transcription factor 2)
- SOX9 (SRY-box transcription factor 9)
- PIN1 (peptidylprolyl cis/trans isomerase, NIMA-interacting 1)
